NDNF
Homo sapiens, miEAA, miRTarBase mature

microRNAs (34):
- hsa-miR-1224-3p
- hsa-miR-1260a
- hsa-miR-1260b
- hsa-miR-1305
- hsa-miR-146a-3p
- hsa-miR-224-3p
- hsa-miR-3183
- hsa-miR-3185
- hsa-miR-335-3p
- hsa-miR-452-3p
- hsa-miR-4635
- hsa-miR-4662a-5p
- hsa-miR-4670-3p
- hsa-miR-4694-5p
- hsa-miR-4709-3p
- hsa-miR-4714-5p
- hsa-miR-4723-3p
- hsa-miR-509-3p
- hsa-miR-522-3p
- hsa-miR-548az-5p
- hsa-miR-548n
- hsa-miR-548t-5p
- hsa-miR-550b-3p
- hsa-miR-578
- hsa-miR-607
- hsa-miR-6507-3p
- hsa-miR-6507-5p
- hsa-miR-6715b-3p
- hsa-miR-6769b-3p
- hsa-miR-6826-3p
- hsa-miR-6838-3p
- hsa-miR-6844
- hsa-miR-6865-3p
- hsa-miR-6892-3p
